ZBTB3 (zinc finger and BTB domain containing 3)
Homo sapiens, ChEA3, ARCHS4 co-expression library

Content: the 300 genes whose expression follows the factor's most closely across public RNA-seq samples

Co-expressed genes (300):
CA5A, ZBTB8B, ZNF713, FAM221A, TCF23, NPFFR1, TMEM266, TSLIG3C, ZNF793, HCAR1, ZNF556, ADGRD2, MORN3, TRIM73, C5AR2, ZBTB8A, GEMIN6, OR7D2, ZNF665, NMNAT1, ZNF850, PKD1L2, AMD1P4, TMEM105, ZNF716,
TLCD2, ATP1A4, IZUMO2, ZNF554, KIR3DX1, RBM22P2, PCDHB1, ZNF774, RHBG, GTF2IRD2, ZNF506, ZNF8, ZNF70, ZNF674, ACBD7, AP4S1, MOGAT3, SLC35E3, PRR19, CNR2, ZNF891, BCAS4, P2RX5-TAX1BP3, RDH13, ZNF785,
DAND5, RPS6P20, MRPS17P1, NUGGC, SLC36A2, LRRC57, MPV17L, LINC02210, RPS6KA5, SLC26A8, CCNB3P1, PSPN, SPIRE2, KCTD19, PDZD7, PPP5D1P, GLB1L3, ZNF431, PDE4C, OLA1P2, ZNF490, TRIM72, NANOG, OPA3, MCF2L2,
ZNF829, CATSPERG, ZNF383, LRRC36, HERC2P8, SLC9A4, OLA1P3, PCDHA9, IGHD1-1, IGHD1-14, IGHD1-20, IGHD1-26, IGHD1-7, IGHD1OR15-1A, IGHD1OR15-1B, IGHD2-21, IGHD4-11, IGHD4-17, IGHD4-23, IGHD4-4, IGHD4OR15-4A, IGHD4OR15-4B, IGHD5-12, IGHD5-18, IGHD5-24,
IGHD5-5, IGHD5OR15-5A, IGHD5OR15-5B, IGHD6-13, IGHD6-19, IGHD6-25, IGHD6-6, IGHD7-27, IGHVIII-22-2, TRBD1, TRDD1, TRDD2, TRDD3, NMTRS-TGA3-1, HERC2P5, TRIM60P10Y, ELOCP4, MTFMT, USHBP1, IGHD3OR15-3A, IGHD3OR15-3B, TSPY21P, U2AF2, ELOCP13, KRTAP5-14P,
ZNF101, GANAB, MTND4P30, YWHAEP2, TCEANC2, ZNF320, KIF6, TSPY16P, MTND3P3, SLC25A45, TERB1, RNFT2, KRT42P, HINFP, FAM227A, IGHD2OR15-2A, IGHD2OR15-2B, IDO2, SH2D3A, TMEM213, ZNF382, ISY1-RAB43, TMEM192, XPNPEP3, ZNF843,
DMC1, ELOCP9, ELOCP33, CATIP, CEACAM22P, STMND1, CDY8P, SCLY, PLA2G4C, ZNF557, ATXN7L3, ZNF396, PTGES3L, UBXN2A, PCDHGA6, GABPB2, STPG1, PGBD4, PLEKHD1, RILPL1, GNB1, XKR9, BLTP2, NFE2L1, LYRM4,
MARVELD3, LRTOMT, PDCD6IPP2, FAM168B, TSPAN10, PCBD2, UPF1, FER1L5, FAM120A, FAAP24, MTND3P20, ZNF726, GTF2IP7, CABP4, MINK1, ZNF99, NOP9, DAPK2, ZNF26, APH1A, POLN, HDLBP, PAAF1, LRRC59, FBXO48,
LRRD1, SLC25A16, NICN1, SPACA6, FUT1, IHO1, TAF8, FOXL2NB, ABHD1, CFAP92, EFCAB11, CCDC122, ZNF385C, F2RL3, OPRD1, SZRD1, SLC52A1, CYP27C1, SEC61A1, MKRN9P, PCDHA4, PDE11A, AFMID, GALR1, BNIP3P28,
ZDHHC24, GPR82, ZNF500, ZNF90, OR7E94P, PKD2L2, ZNF273, NOS1, TMEM68, RASGRP3, FRMPD1, CLN3, ARF3, METTL2B, MTO1, SFXN2, PRPF19, IGKV2D-36, RAD23B, BNIP3P37, PCDHGA8, KCNG4, HYKK, BAG6, CHMP4B,
TMEM116, ZNF844, ZBTB25, CNKSR3, TAOK2, TFAP4, ZNF90P3, ZNF835, HDGF, SPRYD4, DDX50P1, HYPK, MAS1, SPATA6L, MGAT4B, PRRC2A, MSH5, GSDMA, NUCB1, LRRC74B, ACOXL, WTIP, GYG2P1, P4HB, ZNF969P,
EIF4G1, ZKSCAN3, DZANK1, CYP3A43, METTL21A, CFAP74, ACOT11, ACTG1P9, MPLKIP, ELOCP10, ELOCP34, CDC42BPB, AKT1, BCL2L15, ZNF321P, SLC14A2, SLC27A5, SUZ12P1, PPP1R9B, PXMP4, LHFPL5, MYH9, HNRNPA1P54, INPPL1, WDR73
